Disease: pseudoxanthoma elasticum
Species: Rattus norvegicus
Database: Alliance of Genome Resources disease annotations
Description: A connective tissue disease that is characterized by the accumulation of deposits of calcium and other minerals in elastic fibers, which are a component of connective tissue, this can result in changes in the skin, eyes, cardiovascular system and gastrointestinal system.
Identifier: DOID:2738
Synonyms: Groenblad-Strandberg syndrome; Gronblad Strandberg Syndrome; Incomplete Pseudoxanthoma Elasticum; PXE
Parent terms: is a autosomal recessive disease; is a vascular hemostatic disease; is a connective tissue disease; is a Skin Abnormalities; is a Genetic Skin Diseases
Evidence codes: IEA electronic annotation; IMP mutant phenotype

Associated genes (11):
- Abcc6 (ATP binding cassette subfamily C member 6): implicated, IMP PMID:28111129; IMP (Abcc6<em3Qlju>) PMID:28111129; IMP (Abcc6<em4Qlju>) PMID:28111129; 1 more | implicated via orthology, IEA based on ABCC6 (Hsa); IEA based on ABCC6 (Hsa), Abcc6 (Mmu)
- Cat (catalase): implicated via orthology, IEA based on CAT (Hsa)
- Eln (elastin): marker via orthology, IEA based on ELN (Hsa)
- Enpp1 (ectonucleotide pyrophosphatase/phosphodiesterase 1): implicated via orthology, IEA based on enpp1 (Dre)
- Ggcx (gamma-glutamyl carboxylase): implicated via orthology, IEA based on GGCX (Hsa)
- Gpx1 (glutathione peroxidase 1): implicated via orthology, IEA based on GPX1 (Hsa)
- Mmp2 (matrix metallopeptidase 2): implicated via orthology, IEA based on MMP2 (Hsa)
- Sod2 (superoxide dismutase 2): implicated via orthology, IEA based on SOD2 (Hsa)
- Vegfa (vascular endothelial growth factor A): implicated via orthology, IEA based on VEGFA (Hsa)
- Xylt1 (xylosyltransferase 1): implicated via orthology, IEA based on XYLT1 (Hsa)
- Xylt2 (xylosyltransferase 2): implicated via orthology, IEA based on XYLT2 (Hsa)
